# positive regulation of hyaluranon cable assembly

Organism: Rattus norvegicus
Source: Gene Ontology annotations
Aspect: biological process
Evidence codes: IEA electronic annotation; ISO sequence orthology; ISS sequence or structural similarity

Any process that activates or increases the frequency, rate or extent of hyaluranon cable assembly.

Genes annotated directly (3):
- Bmp7 (bone morphogenetic protein 7): involved in, IEA; ISO
- Has3 (hyaluronan synthase 3): involved in, ISO
- Hyal1 (hyaluronidase 1): involved in, ISS; ISO

Identifier: GO:1900106
Synonyms: activation of HA cable assembly; positive regulation of HA cable assembly; up regulation of HA cable assembly; up regulation of hyaluranon cable assembly; up-regulation of HA cable assembly; up-regulation of hyaluranon cable assembly
Parent terms: is a positive regulation of cellular component biogenesis; is a positive regulation of cellular component organization; is a regulation of hyaluranon cable assembly
Regulates: positively regulates hyaluranon cable assembly
